Food allergy
Homo sapiens, Human Phenotype Ontology gene annotations

Primary food allergies primarily occur as a result (most likely) of gastrointestinal sensitization to predominantly stable food allergens (glycoproteins). A secondary food allergy develops after primary sensitization to airborne allergens (e. g., pollen allergens) with subsequent reactions (due to cross-reactivity) to structurally related often labile allergens in (plant) foods.

Identifier: HP:0500093
Synonyms: Allergic reaction to foods; IgE-mediated food allergy; Immunoglobulin E-mediated food allergy; Reaction to food allergens
Parent terms: is a Allergy
Child terms with annotated genes: Dairy allergy (4); Egg allergy (1); Plant based food allergy (1); Seafood allergy (1)

Genes with this phenotype in their diseases (21):
- ABCC9 (ATP binding cassette subfamily C member 9): intellectual disability and myopathy syndrome (OMIM:619719, 2/6)
- CAMK2B (calcium/calmodulin dependent protein kinase II beta): intellectual developmental disorder, autosomal dominant 54 (OMIM:617799, 1/10)
- CARD11 (caspase recruitment domain family member 11): immunodeficiency 11b with atopic dermatitis (OMIM:617638, 3/8)
- DOCK8 (dedicator of cytokinesis 8): combined immunodeficiency due to DOCK8 deficiency (OMIM:243700, 91/108)
- DSG1 (desmoglein 1): severe dermatitis-multiple allergies-metabolic wasting syndrome (OMIM:615508, 3/3)
- FOXP3 (forkhead box P3): immune dysregulation-polyendocrinopathy-enteropathy-X-linked syndrome (OMIM:304790, 42/116)
- IGHG2 (immunoglobulin heavy constant gamma 2 (G2m marker)): Recurrent infections associated with rare immunoglobulin isotypes deficiency (ORPHA:183675, very rare)
- IGKC (immunoglobulin kappa constant): Recurrent infections associated with rare immunoglobulin isotypes deficiency (ORPHA:183675, very rare)
- IL6ST (interleukin 6 cytokine family signal transducer): hyper-IgE recurrent infection syndrome 4A, autosomal dominant (OMIM:619752, 1/11); hyper-IgE recurrent infection syndrome 4, autosomal recessive (OMIM:618523, 1/1)
- ITGAV (integrin subunit alpha V): immune dysregulation, neurodevelopmental defects, and colitis (OMIM:621375, 1/2)
- JAK1 (Janus kinase 1): autoinflammation, immune dysregulation, and eosinophilia (OMIM:618999, 11/11)
- LRRC7 (leucine rich repeat containing 7): autosomal dominant intellectual developmental disorder 77 (OMIM:621415, 1/1)
- PGM3 (phosphoglucomutase 3): immunodeficiency 23 (OMIM:615816, 5/8)
- POLD3 (DNA polymerase delta 3, accessory subunit): immunodeficiency 122 (OMIM:620869, 1/1)
- PORCN (porcupine O-acyltransferase): Focal dermal hypoplasia (ORPHA:2092, occasional)
- SLC19A1 (solute carrier family 19 member 1): immunodeficiency 114 (OMIM:620603, 1/2)
- SLC27A4 (solute carrier family 27 member 4): ichthyosis prematurity syndrome (OMIM:608649, 6/23)
- SOX6 (SRY-box transcription factor 6): Tolchin-Le Caignec syndrome (OMIM:618971, 1/19)
- SPINK5 (serine peptidase inhibitor Kazal type 5): Netherton syndrome (OMIM:256500, 15/25); Netherton syndrome (ORPHA:634, very frequent)
- SPTBN1 (spectrin beta, non-erythrocytic 1): developmental delay, impaired speech, and behavioral abnormalities (OMIM:619475, 1/29)
- STAT6 (signal transducer and activator of transcription 6): hyper-IgE syndrome 6, autosomal dominant, with recurrent infections (OMIM:620532, 15/16)

Further genes annotated to more specific terms (3):
- RBM8A (RNA binding motif protein 8A)
- TCP1 (t-complex 1)
- FOCAD (focadhesin)
